Kidney Cancer
Homo sapiens, PanelApp Australia gene panels (green: diagnostic grade; amber: borderline; red: low evidence)

This panel contains genes associated with kidney cancer. Further information on the testing criteria for kidney cancer can be found at eviQ: https://www.eviq.org.au/cancer-genetics/adult/genetic-testing-using-cancer-gene-panels/3889-renal-cancer-panel-testing Only ‘Green’ genes should be tested and analysed for clinical testing, as they have sufficient peer-reviewed published evidence of association with kidney cancer and are clinically actionable for diagnostic and/or predictive genetic testing. Ensure testing includes copy number variant (CNV) analysis, as CNVs contribute to a clinically significant proportion of pathogenic variants associated with familial risk of cancer. This panel has been compared against the Genomics England PanelApp and aligned with any assessments by ClinGen. This panel has been developed under the guidance of experts in cancer genetics (Dr Helen Mar Fan and Dr Nicola Poplawski).

Parent terms: is a Cancer Predisposition

Genes on the panel (14):
- BAP1 (BRCA1 associated deubiquitinase 1): green, (monoallelic; Renal carcinoma, MONDO:0005206; BAP1-related tumor predisposition syndrome, MONDO:0013692)
- FH (fumarate hydratase): green, (monoallelic; Renal carcinoma, MONDO:0005206; Hereditary leiomyomatosis and renal cell cancer, MONDO:0007888)
- FLCN (folliculin): green, (monoallelic; Renal carcinoma, MONDO:0005206; Birt-Hogg-Dube syndrome 1, MONDO:0800445)
- MET (MET proto-oncogene, receptor tyrosine kinase): green, (monoallelic; Renal carcinoma, MONDO:0005206; Papillary renal cell carcinoma, MONDO:0017884)
- PBRM1 (polybromo 1): red, (monoallelic; renal cell carcinoma MONDO:0005086) PMID:25911086
- PTEN (phosphatase and tensin homolog): green, (monoallelic; Renal carcinoma, MONDO:0005206; PTEN hamartoma tumor syndrome, MONDO:0017623)
- SDHA (succinate dehydrogenase complex flavoprotein subunit A): green, (monoallelic; Renal carcinoma, MONDO:0005206; Hereditary pheochromocytoma-paraganglioma, MONDO:0017366)
- SDHAF2 (succinate dehydrogenase complex assembly factor 2): red, (monoallelic; Renal carcinoma, MONDO:0005206; Hereditary pheochromocytoma-paraganglioma, MONDO:0017366)
- SDHB (succinate dehydrogenase complex iron sulfur subunit B): green, (monoallelic; Renal carcinoma, MONDO:0005206; Hereditary pheochromocytoma-paraganglioma, MONDO:0017366)
- SDHC (succinate dehydrogenase complex subunit C): green, (monoallelic; Renal carcinoma, MONDO:0005206; Hereditary pheochromocytoma-paraganglioma, MONDO:0017366)
- SDHD (succinate dehydrogenase complex subunit D): green, (monoallelic; Renal carcinoma, MONDO:0005206; Hereditary pheochromocytoma-paraganglioma, MONDO:0017366)
- TSC1 (TSC complex subunit 1): green, (monoallelic; Renal carcinoma, MONDO:0005206; Tuberous sclerosis 1, MONDO:0008612)
- TSC2 (TSC complex subunit 2): green, (monoallelic; Renal carcinoma, MONDO:0005206; Tuberous sclerosis 2, MONDO:0013199)
- VHL (von Hippel-Lindau tumor suppressor): green, (monoallelic; Renal carcinoma, MONDO:0005206; Von Hippel-Lindau disease, MONDO:0008667)
